# lipid phosphatase activity

Organism: Canis lupus familiaris
Source: Gene Ontology annotations
Aspect: molecular function
Evidence codes: IBA biological aspect of ancestor; IEA electronic annotation

Catalysis of the reaction: a phospholipid + H2O = a lipid + phosphate.

Genes annotated directly (3):
- EPHX2 (epoxide hydrolase 2): enables, IBA; IEA
- PLPP3 (phospholipid phosphatase 3): enables, IEA
- PLPP6 (phospholipid phosphatase 6): enables, IEA

Further genes annotated to more specific terms (15):
- SGPP2 (sphingosine-1-phosphate phosphatase 2)
- PLPPR2 (phospholipid phosphatase related 2)
- SGPP1 (sphingosine-1-phosphate phosphatase 1)
- LPIN2 (lipin 2)
- PLPPR4 (phospholipid phosphatase related 4)
- LPIN1 (lipin 1)
- PLPPR1 (phospholipid phosphatase related 1)
- LPIN3 (lipin 3)
- PLPP2 (phospholipid phosphatase 2)
- PLPP4 (phospholipid phosphatase 4)
- PLPPR3 (phospholipid phosphatase related 3)
- PLPP1 (phospholipid phosphatase 1)
- PLPP5 (phospholipid phosphatase 5)
- PLPP7 (phospholipid phosphatase 7 (inactive))
- PLPPR5 (phospholipid phosphatase related 5)

Identifier: GO:0042577
Parent terms: is a phosphatase activity
Child terms with annotated genes: phosphatidate phosphatase activity (14); sphingosine-1-phosphate phosphatase activity (5); ceramide-1-phosphate phosphatase activity (1)
